Organism: Rattus norvegicus
Source: Reactome, Enrichment Map gene sets
Note: members projected from human orthologs

Genes (1):
Adgrg6

Pathway: EGR2 and SOX10-mediated initiation of Schwann cell myelination
Identifier: 10187031
